Organism: Homo sapiens
Source: Enrichr library CellMarker Augmented 2021
Set type: marker genes of a cell type
Resource: http://biocc.hrbmu.edu.cn/CellMarker/

Genes (100):
- ABCC3 (ATP binding cassette subfamily C member 3)
- AHNAK (AHNAK nucleoprotein)
- AHR (aryl hydrocarbon receptor)
- ANKRD22 (ankyrin repeat domain 22)
- ANXA1 (annexin A1)
- ANXA2 (annexin A2)
- ANXA4 (annexin A4)
- ANXA8 (annexin A8)
- AREG (amphiregulin)
- ARHGEF35 (Rho guanine nucleotide exchange factor 35)
- ARHGEF5 (Rho guanine nucleotide exchange factor 5)
- B3GNT3 (UDP-GlcNAc:betaGal beta-1,3-N-acetylglucosaminyltransferase 3)
- C1orf116 (chromosome 1 open reading frame 116)
- CASP4 (caspase 4)
- CAST (calpastatin)
- CD44 (CD44 molecule (IN blood group))
- CD55 (CD55 molecule (Cromer blood group))
- CDC50B (cell division cycle 50 P4-ATPase accessory subunit B)
- CDCP1 (CUB domain containing protein 1)
- CEACAM6 (CEA cell adhesion molecule 6)
- COL17A1 (collagen type XVII alpha 1 chain)
- CXCL1 (C-X-C motif chemokine ligand 1)
- CXCL8 (C-X-C motif chemokine ligand 8)
- DDX60 (DExD/H-box helicase 60)
- DDX60L (DExD/H-box 60 like)
- DOCK5 (dedicator of cytokinesis 5)
- DTX3L (deltex E3 ubiquitin ligase 3L)
- EHF (ETS homologous factor)
- EMP1 (epithelial membrane protein 1)
- EPCAM (epithelial cell adhesion molecule)
- ERO1A (endoplasmic reticulum oxidoreductase 1 alpha)
- FGFBP1 (fibroblast growth factor binding protein 1)
- FNDC3B (fibronectin type III domain containing 3B)
- FOSL2 (FOS like 2, AP-1 transcription factor subunit)
- GALNT3 (polypeptide N-acetylgalactosaminyltransferase 3)
- GBP3 (guanylate binding protein 3)
- GJB3 (gap junction protein beta 3)
- GJB4 (gap junction protein beta 4)
- GPRC5A (G protein-coupled receptor class C group 5 member A)
- IFIH1 (interferon induced with helicase C domain 1)
- IL18 (interleukin 18)
- IL1R1 (interleukin 1 receptor type 1)
- IL1RAP (interleukin 1 receptor accessory protein)
- IL1RN (interleukin 1 receptor antagonist)
- IQGAP1 (IQ motif containing GTPase activating protein 1)
- ITGB6 (integrin subunit beta 6)
- KLF4 (KLF transcription factor 4)
- KLF5 (KLF transcription factor 5)
- KRT15 (keratin 15)
- KRT23 (keratin 23)
- KRT6A (keratin 6A)
- KRT6B (keratin 6B)
- KRT80 (keratin 80)
- LAMB3 (laminin subunit beta 3)
- LAMC2 (laminin subunit gamma 2)
- LCN2 (lipocalin 2)
- LGALS3 (galectin 3)
- LTBR (lymphotoxin beta receptor)
- MPZL2 (myelin protein zero like 2)
- MVP (major vault protein)
- MYOF (myoferlin)
- NFE2L2 (NFE2 like bZIP transcription factor 2)
- NFKBIZ (NFKB inhibitor zeta)
- PARP14 (poly(ADP-ribose) polymerase family member 14)
- PARP9 (poly(ADP-ribose) polymerase family member 9)
- PI3 (peptidase inhibitor 3)
- PLEK2 (pleckstrin 2)
- PLSCR1 (phospholipid scramblase 1)
- PRRG4 (proline rich and Gla domain 4)
- PRSS22 (serine protease 22)
- PTGS2 (prostaglandin-endoperoxide synthase 2)
- RBM47 (RNA binding motif protein 47)
- RUNX1 (RUNX family transcription factor 1)
- S100A10 (S100 calcium binding protein A10)
- S100A11 (S100 calcium binding protein A11)
- S100A14 (S100 calcium binding protein A14)
- S100A6 (S100 calcium binding protein A6)
- SAMD9 (sterile alpha motif domain containing 9)
- SCEL (sciellin)
- SCNN1A (sodium channel epithelial 1 subunit alpha)
- SDR42E1 (short chain dehydrogenase/reductase family 42E, member 1)
- SERPINA1 (serpin family A member 1)
- SERPINB1 (serpin family B member 1)
- SERPINB5 (serpin family B member 5)
- SERPINB8 (serpin family B member 8)
- SFN (stratifin)
- SGMS2 (sphingomyelin synthase 2)
- SLC28A3 (solute carrier family 28 member 3)
- SLPI (secretory leukocyte peptidase inhibitor)
- SP100 (SP100 nuclear body protein)
- ST14 (ST14 transmembrane serine protease matriptase)
- TACSTD2 (tumor associated calcium signal transducer 2)
- TCN1 (transcobalamin 1)
- TGFA (transforming growth factor alpha)
- TGFBI (transforming growth factor beta induced)
- TGFBR2 (transforming growth factor beta receptor 2)
- TMBIM1 (transmembrane BAX inhibitor motif containing 1)
- TNS4 (tensin 4)
- VDR (vitamin D receptor)
- VMP1 (vacuole membrane protein 1)

Set: Cancer Stem cell:Peripheral Blood
